# mmu-miR-299a-5p

Organism: Mus musculus
Source: DIANA-TarBase v9

Targets supported by HITS-CLIP (1):
- Spink5 (serine peptidase inhibitor, Kazal type 5)
